Organism: Homo sapiens
Source: Probes & Drugs

Targets (5):
- EDNRA (endothelin receptor type A): antagonist; biochemical pActivity 6.36; drug target
- EDNRB (endothelin receptor type B): antagonist; biochemical pActivity 6.36; drug target
- KCNE1 (potassium voltage-gated channel subfamily E regulatory subunit 1): cellular pActivity 4.2
- KCNQ1 (potassium voltage-gated channel subfamily Q member 1): cellular pActivity 4.2
- NR1I2 (nuclear receptor subfamily 1 group I member 2): cellular pActivity 4.5

Compound: AMBRISENTAN
